Organism: Mus musculus
Source: Mouse Genome Informatics, Mammalian Phenotype annotations of single-gene genotypes

Genes whose perturbation gives this phenotype (1):
- Mecom (MDS1 and EVI1 complex locus): Mecom<Jbo>/Mecom<+> PMID:17029558

Phenotype: tympanic membrane perforation
presence of a hole or tear in the tympanic membrane (eardrum)
Identifier: MP:0030414
Synonyms: eardrum perforation; perforated eardrum; perforated tympanic membrane; ruptured eardrum; tympanic membrane rupture
Parent terms: is a abnormal tympanic membrane morphology
